Organism: Xenopus laevis
Source: Alliance of Genome Resources disease annotations
Evidence codes: IEA electronic annotation

Associated genes (2):
- nup54.L (nucleoporin 54kDa L homeolog): implicated via orthology, IEA based on NUP54 (Hsa)
- nup54.S (nucleoporin 54kDa S homeolog): implicated via orthology, IEA based on NUP54 (Hsa)

Disease: dystonia 37, early-onset with striatal lesions
A dystonia characterized by the onset of progressive dystonia, dysphagia, and choreoathetosis in the first months or years of life that has material basis in homozygous or compound heterozygous mutations in the NUP54 gene on chromosome 4q21.
Identifier: DOID:0060956
Synonyms: DYT37
Parent terms: is a autosomal recessive disease; is a dystonia
